# Hoxc6 (homeobox C6)

Organism: Mus musculus
Source: TFLink, small- and large-scale evidence

Targets (1):
Ncam1
